# negative regulation of protein localization to mitochondrion

Organism: Sus scrofa
Source: Gene Ontology annotations
Aspect: biological process
Evidence codes: IEA electronic annotation

Any process that stops, prevents or reduces the frequency, rate or extent of protein localization to mitochondrion.

Genes annotated directly: involved in, IEA (4):
LRRK2 BAG4 DNAJA1 SIAH3

Identifier: GO:1903748
Parent terms: is a regulation of protein localization to mitochondrion; is a negative regulation of protein localization
Regulates: negatively regulates protein localization to mitochondrion
